Organism: Homo sapiens
Source: Human Phenotype Ontology gene annotations

Genes with this phenotype in their diseases (12):
- C10orf71 (chromosome 10 open reading frame 71): dilated cardiomyopathy 10Q (OMIM:621251, 2/5)
- CRLS1 (cardiolipin synthase 1): combined oxidative phosphorylation deficiency 57 (OMIM:620167, 1/4)
- DTNA (dystrobrevin alpha): left ventricular noncompaction 1 (OMIM:604169)
- EMD (emerin): dilated cardiomyopathy 3C (OMIM:301163, 1/1)
- MIB1 (MIB E3 ubiquitin protein ligase 1): left ventricular noncompaction 7 (OMIM:615092)
- MLYCD (malonyl-CoA decarboxylase): malonic aciduria (OMIM:248360, 1/9)
- MYL2 (myosin light chain 2): myopathy, myofibrillar, 12, infantile-onset, with cardiomyopathy (OMIM:619424, 2/13)
- MYOCD (myocardin): megabladder, congenital (OMIM:618719, 1/14)
- NONO (non-POU domain containing octamer binding): intellectual developmental disorder, X-linked, syndromic 34 (OMIM:300967, 1/1)
- RYR2 (ryanodine receptor 2): Cardiac Arrhythmias (OMIM:115000, 2/46)
- TBX5 (T-box transcription factor 5): Holt-Oram syndrome (OMIM:142900, 2/12)
- TPM1 (tropomyosin 1): dilated cardiomyopathy 1Y (OMIM:611878, 9/10)

Phenotype: Left ventricular noncompaction cardiomyopathy
Left ventricular non-compaction (LVNC) is characterized by prominent left ventricular trabeculae and deep inter-trabecular recesses. The myocardial wall is often thickened with a thin, compacted epicardial layer and a thickened endocardial layer. In some patients, LVNC is associated with left ventricular dilatation and systolic dysfunction, which can be transient in neonates.
Identifier: HP:0011664
Synonyms: Left ventricular non-compaction cardiomyopathy
Parent terms: is a Noncompaction cardiomyopathy
